# Signaling: FERM

Organism: Caenorhabditis elegans
Source: WormCat

Genes (10):
- erm-1 (Moesin/ezrin/radixin homolog 1)
- F31B12.3 (uncharacterized protein)
- frm-1 (Moesin/ezrin/radixin homolog 1)
- frm-10 (FERM domain-containing protein 8)
- frm-2 (Moesin/ezrin/radixin homolog 1)
- frm-3 (FYVE, RhoGEF and PH domain-containing protein 6;Moesin/ezrin/radixin homolog 1)
- frm-4 (FERM domain-containing protein)
- frm-5.1 (FERM domain (Protein4.1-ezrin-radixin-moesin) family;Protein kinase domain-containing protein)
- max-1 (PH domain-containing protein)
- nfm-1 (FERM domain-containing protein)
